# bisphosphoglycerate mutase activity

Organism: Homo sapiens
Source: Gene Ontology annotations
Aspect: molecular function
Evidence codes: IBA biological aspect of ancestor; IDA direct assay; IEA electronic annotation; ISS sequence or structural similarity; TAS traceable author statement

Catalysis of the reaction: 3-phospho-D-glyceroyl phosphate = 2,3-bisphospho-D-glycerate.

Genes annotated directly (4):
- PGAM1 (phosphoglycerate mutase 1): enables, IDA PMID:23653202; IEA
- BPGM (bisphosphoglycerate mutase): enables, TAS PMID:2542247; TAS; IEA; IBA
- PGAM4 (phosphoglycerate mutase family member 4): enables, IEA; ISS
- PGAM2 (phosphoglycerate mutase 2): enables, IEA; ISS

Identifier: GO:0004082
Parent terms: is a intramolecular phosphotransferase activity
